Organism: Homo sapiens
Source: Probes & Drugs

Targets (4):
- CYP2C8 (cytochrome P450 family 2 subfamily C member 8): biochemical pActivity 5.64
- CYP2C9 (cytochrome P450 family 2 subfamily C member 9): biochemical pActivity 5.47
- CYP3A4 (cytochrome P450 family 3 subfamily A member 4): biochemical pActivity 5.04
- PIP4K2A (phosphatidylinositol-5-phosphate 4-kinase type 2 alpha): inhibitor; biochemical pActivity 8.89; cellular pActivity 6.54

Compound: BAY-297
